LRRC45 (Homo sapiens): relations recorded in curated interaction databases

LRRC45 interacts with ALAS1 (IntAct/BioGRID) [PMID 32296183]; ANXA6 (IntAct/BioGRID) [PMID 30021884]; CCDC89 (IntAct/BioGRID) [PMID 32296183]; CKAP2 (BioGRID) [PMID 33961781]; ENTHD1 (BioGRID) [PMID 33961781]; GIMAP8 (BioGRID) [PMID 33961781]; H2AP (BioGRID) [PMID 33961781]; HTT (IntAct) [PMID 32814053]; KXD1 (IntAct/BioGRID) [PMID 21516116, 25416956, 31515488]; MCC (IntAct/BioGRID) [PMID 32296183]; MID2 (IntAct/BioGRID) [PMID 32296183]; PAK6 (BioGRID) [PMID 33961781]; PRMT8 (BioGRID) [PMID 33961781]; S100P (BioGRID) [PMID 22939629]; SCLT1 (IntAct/BioGRID) [PMID 26638075]; SSX2 (IntAct/BioGRID) [PMID 32296183]; SSX2B (IntAct/BioGRID) [PMID 32296183]; SSX7 (IntAct/BioGRID) [PMID 32296183]; THAP11 (IntAct/DIP/BioGRID) [PMID 18330356]; UPP1 (IntAct/BioGRID) [PMID 28514442]; ZDHHC17 (IntAct/BioGRID) [PMID 24705354].